Gene set: mRNA_GADD45A_19796622
Species: Homo sapiens
Database: Harmonizome dataset ESCAPE Omics Signatures of Genes and Proteins for Stem Cells
Study: PMID:19796622
Set type: PubMedID
Association: gene-PubMedID associations by PubMedID of publication reporting gene signature
Measurement: association by data aggregation

Positive association (573):
ICOSLG, AQP3, CCR6, ERBB3, FLG2, NCKAP5, GIP, NXF3, TMPRSS6, TCP11X2, SFMBT2, PRAMEF8, C11orf52, ABO, TBX3, DPF3, HMX2, TKTL2, GRAMD1B, PABPN1L, PDGFA, GPR20, TEX55, AIRE, GRIA3,
AK7, UBE2B, S100A3, CCNE2, KCTD8, TAF7L, XIST, ADIPOQ, CD80, MYO1G, NT5E, SULT6B1, EPHA4, SOX7, PTPN20, NAPSA, PLA2G4E, FHIT, TCIM, MYL11, C3orf52, KCNG3, GATA6, MLANA, ST8SIA2,
FOXD1, NHERF4, TAFA1, HUS1B, CALCOCO2, TNS4, WDR64, SLC37A1, CUBN, TFEC, TEX101, CACNA1A, FAM110D, ADH7, ANO2, PLA2G2E, OCM, CRABP2, CD68, GGT5, NR5A2, FAM169BP, MC2R, HTR1F, HIVEP2,
DUOX1, KRT17, ERV3-1, UTS2, GOLT1A, OSBPL10, TPBGL, TIPE2, OSM, TSHB, MYPN, KRT34, VPREB1, GFPT2, CSF3R, RAPGEF4, PTPRJ, CHRNA1, NOL4, TMT1B, CRHR2, DLX1, TMEM45B, RGS5, PRSS35,
LILRB4, FNDC1, C8A, H1-2, ILDR1, DNER, NPPB, LIM2, ALDH1A3, HTRA1, LAT2, WDFY4, AKAP14, SASH3, OR4Q3, DSCR8, MYL4, SCGB3A1, F9, KNG1, C9orf152, USP26, DYRK4, SETX, PDHA2,
GSTA3, SOX30, SH3TC2, ARG2, ITGA8, MYOT, SRGN, CDS2, PLET1, CPEB4, WNT7A, KANSL1L, GSG1, PZP, CA2, ART4, ANKRD66, ARHGAP30, CABP4, FTHL17, C1orf146, DEFA1, PTGS1, HEPACAM, HOATZ,
TSPAN8, PIWIL2, ZC3H12A, HESX1, COX7B2, NOSTRIN, GRID2, CFAP43, DUSP10, ARK2N, CDX4, PRAMEF12, ADGRD1, IL25, NR4A3, AFAP1L2, PGM5, SH2D3C, CYP4F12, SLC1A1, CD96, C11orf65, BST1, CASP14, UPK3B,
CXCL10, SNORA62, EPX, NSG2, CEACAM19, ACP7, FOXB2, TXLNB, MUC4, LDHAL6B, DPPA3, KLF8, ASPA, MGAT4C, MS4A6A, ANKRD45, PDILT, GAST, SCN3A, CABS1, FSTL5, KRT23, TMPRSS5, PCOLCE2, BOLL,
TCL1A, KCTD11, NXF2, HKDC1, LDLRAD4, MT4, HMCN2, TGM3, ROBO3, HAL, QPCT, LRRC34, TRIM67, GLI1, RTL5, SLC18B1, LDB2, FGFBP1, DKKL1, LXN, CLDN4, RIBC2, COL26A1, INPP5D, MYO18B,
ALK, NF2, SLC6A11, PLAUR, PLEKHH1, SERPINB8, TMSB15A, PECAM1, CTSS, DKK1, HNMT, STMN4, KDM3A, GZMH, SLC38A4, MYOF, SLC27A2, ELAPOR1, CFAP251, AIRN, CPS1, ITLN1, C10orf53, ASGR2, SOX17,
S100A6, OR6P1, HHIP, APOBEC2, GLOD5, NLRP4, TRPM6, DEFA3, ARHGAP42, FGF20, PNPLA3, IQCF5, FFAR4, THOC5, AIRIM, CPEB2, CSTA, DNAJC21, LOXL4, KCNRG, ABCB1, DAPL1, SCG5, LIF, TPK1,
H3C2, PLA2G12B, EGFL6, APOM, PPP1R42, ZNF750, KRT79, SGO2, RPL10L, GCNT3, REG1A, AKR1C3, IGF2BP2, AOAH, CALCA, TRIM23, PRSS51, SLC22A25, ATF7IP2, FANCD2OS, BATF2, ADGRL3, CCDC169, KRTAP4-4, ZIM2,
ACOX2, KCTD1, CREB5, NOS1AP, PLEKHN1, TMLHE, DCSTAMP, CRYBA2, KDM4C, KRT14, AREG, PSMA8, SAMD9L, TUBA4A, KPNA7, DSC1, BTLA, MNDA, CASP12, IL1R2, ICAM2, DUSP16, MSH4, MME, RBMY1A1,
LGALS7, PDGFB, SLC66A2, FST, EPPK1, PGK2, GSTT4, PPP1R9B, AADACL2, PDE7B, CLCNKB, TEX19, ADAM20, PTGS2, H4C11, EREG, SH3PXD2A, CCDC180, CDRT4, HOXC11, ERG, TUBA3E, PRSS46P, PLB1, MTNR1B,
H2BC8, KIAA0408, PVALB, MYH4, SCNN1B, NEAT1, FTCD, COL9A3, HS3ST1, WDFY3, GRM5, ZP3, NXT2, TBC1D23, NCCRP1, MTTP, GPX6, UBE2U, RPL39L, LMX1A, IL2RB, IL7R, ADGRG6, UBE2L6, TNFAIP6,
PADI6, SOX6, SLC38A3, SYCP1, MAML2, AMZ1, SLC51A, CSPG5, PRIMA1, SPP1, SLC6A1, CPNE9, TMC5, XIRP2, FXYD4, CFAP144P1, SHISA2, NSUN3, COCH, AASS, PDGFC, AADAC, FLACC1, GJB5, NAP1L2,
RMDN2, TEAD4, GSTA1, C1QTNF9, CARD11, LY6K, SLC27A6, SLC35F4, GPAT3, SLC25A21, TAC1, IL36R, RNF223, DEFA4, FEZF1, SAA2, DUSP8, MMD2, HBE1, LINGO1, ZNF473, MALL, RHD, PAG1, RASSF9,
KLB, GNG13, RSPH6A, PLAC1, GJB4, OR4C13, GRIP2, ADH4, NLRC4, SPECC1, LCAT, NECTIN4, ZSCAN5B, ERMN, OR4D6, ADGRB3, POF1B, FOXA2, IGLL1, GJB3, NPC1L1, ADH1A, NRK, ANXA10, CYSLTR2,
GTSF1, PAMR1, CALML4, RCSD1, TSPAN32, CEACAM20, ADGRF5, SLC5A7, COX8C, AMN, LRRK2, ST6GALNAC5, BMPER, AVPR1A, LHX9, CFAP91, KRT16, CLMP, CYP2S1, SLC5A1, TTPA, PSAPL1, POU3F2, TRIM38, DMKN,
MYL2, NEK5, PHF11, C1QL2, LRRC15, LAMA3, GAD1, UBTFL1, CCDC150, INSC, RNF222, FRK, FRMD4A, CLCA3P, ZBBX, LRMDA, SLC9A2, VGLL3, COL17A1, FUT2, LGALS3, LRRC63, UBA7, PLEKHS1, CNTN6,
SH2D1A, H2BW2, AGXT, CD55, PLA2G7, CLVS2, KIF13B, IRAK4, HRCT1, SLC16A5, SSMEM1, SLC25A40, ANK1, CPED1, SLC11A1, TMPRSS12, DRAM1, AQP8, ATP1A4, NEB, SOCS7, LMO7, CTRC, CDH17, IGSF23,
H1-3, CILP, CLSTN3, ZNF296, ITPK1, KRT6A, KLK5, MFSD2B, CDC42EP1, SGMS2, BCL2L15, SLCO1B3, NLRP14, DEFA6, RIT2, PTPRB, SH2D4A, KLF2, BAALC, ITGB6, ATP13A4, PTPRE, PTPN11, SLC35G2, NPM2,
YIPF7, SCNN1G, PCDHB14, OAS1, ASPRV1, ANKRD33B, CFAP100, HORMAD1, TMTC1, CLCA4, RARRES1, CD37, AFP, MYL10, LCTL, APOL6, COPS3, TNFRSF17, GNA15, KBTBD6, ELF4, ADAMTSL5, UTP14C

Negative association (373):
A2M, ABLIM1, ABLIM3, ACKR4, ACOT2, ACOXL, ADAM11, ADAM22, ADAMTS15, ADAMTS19, ADCYAP1R1, ADGRV1, ADHFE1, ADSS1, AFMID, AHRR, AK3, AK5, AKAP5, ALDH1B1, ANAPC2, ANGPTL3, ANKRD42, AOPEP, APBA2,
APOB, AQP11, ARHGAP18, ARHGAP25, ARHGEF10, ARHGEF28, ARHGEF9, ARL6IP5, ARMCX6, ARMH4, ARVCF, ATOH7, ATP4A, ATP6V0A4, B3GNT4, B4GALT4, BAG2, BARX1, BCL11A, BCL11B, BLTP1, BMF, BRIP1, C14orf93, C1orf210,
C1QTNF2, C1QTNF5, C3orf18, CABLES1, CALCRL, CAP2, CASR, CBLN1, CBX8, CCDC198, CCDC39, CCDC68, CCDC85A, CCER1, CCKBR, CCND1, CCNJL, CDC26, CDCA7L, CDH9, CDK5R2, CDKN1B, CDKN2A, CDX2, CFAP221,
CFAP299, CFAP410, CHST5, CLDN5, CLXN, CLYBL, CNN2, CNOT11, COL25A1, COPG2, CPXM2, CRACR2B, CREG2, CRISPLD1, CRTC1, CXCL11, CXCL12, CYFIP2, CYP27A1, CYP2U1, CYP39A1, DCHS1, DDN, DECR1, DHRS7,
DIO1, DISP2, DKK3, DLEU7, DMRT1, DNAH9, DOCK7, DPYSL3, DRC1, DRC2, DSCAM, ECRG4, EDN2, EFHD1, EGR4, EHBP1, EIF4E3, EMID1, EML1, EN1, EOMES, EP300, EPHA7, ESM1, ESPN,
FABP4, FABP7, FADS1, FAM13A, FAM170B, FAM184B, FBXL21P, FBXO11, FJX1, FLJ22184, FLT4, FRAS1, FRMD4B, FRMD7, GABRP, GABRR3, GADD45G, GAL3ST4, GALNT9, GALR2, GAMT, GBP1, GBP2, GBP3, GDPD2,
GIPC2, GLB1L2, GNAZ, GPM6A, GPR84, GREB1, GRIN2D, GUCY1B1, H1-5, HDAC11, HDC, HES6, HHAT, HID1, HK1, HOMER1, HOXA5, HOXB13, HOXB8, HS6ST3, HSD17B2, HSD17B3, HSD17B6, HSPA12A, HSPA12B,
HUWE1, ICMT, IDH2, IFNA13, IFT122, IGF2BP1, IGFBPL1, IGSF1, IL15, IL7, IQCC, IRF1, IRF8, IRS4, ISL1, ISOC2, ITIH5, KAT6A, KCNA1, KCNA6, KCNC1, KCNH1, KCNJ9, KCNK4, KCNMB4,
KCNT1, KHK, KLHDC1, KLHDC7A, KRTAP3-2, LAG3, LMCD1, LOC728392, LRRC20, LRRC31, LRRC3B, LRRN1, MACF1, MAGI3, MAN1C1, MAP2K6, MAPRE3, MATK, MATN3, MCOLN3, MEF2C, MEIS1, MERTK, MFHAS1, MGST1,
MIDEAS, MLC1, MOGAT2, MOXD1, MPST, MRPS24, MUCL3, MYB, MYBL2, MYO15A, MYO6, MYSM1, NFATC1, NFIX, NFKBID, NFKBIE, NHS, NKX3-1, NPM3, NR2F1, NT5DC2, NTRK2, NXN, NXPH3, OLIG1,
ONECUT1, OPRK1, OR4M1, OR7A5, OTX1, OTX2-AS1, PAQR6, PAQR8, PBX1, PBX2, PCDHA4, PDE4D, PELI2, PER2, PIGT, PIK3R1, PIP5KL1, PLA2G3, PLCB1, PLCD1, PLCXD3, PLEKHG4, PNCK, POU3F3, PPARA,
PPM1E, PPM1L, PPP1R26, PPP1R3B, PPP1R3C, PPP2R2B, PRDM11, PRKCH, PRPF19, PSAP, PSMB10, PSMB8, PSMB9, PSME2, PTCHD1, PTN, PTPRU, PYCARD, PYGB, QRICH2, RAB19, RAB39A, RALY, RASD1, RASSF5,
RAVER2, RFX8, RGS2, RHPN1, RIN2, RLN3, RNF122, RNF39, RPL10A, RSKR, RTN1, RTP4, RYR3, SCG3, SCRG1, SERTM1, SFRP2, SFXN5, SHD, SLC15A2, SLC22A4, SLC2A6, SLC35F1, SLC60A2, SLC7A10,
SLITRK4, SMYD1, SORBS2, SORL1, SOSTDC1, SOX4, SRL, STK32A, STK32C, STOX2, STRN, SUSD4, SUV39H1, SVOP, TAF15, TATDN2, TBC1D4, TBX4, TCP10L3, TESMIN, THBD, TIMP4, TLX1, TMEFF2, TMEM100,
TMEM74, TNFAIP8, TP73, TREML2, TRIB2, TRIM14, TRIM36, TRMT9B, TRPA1, TRPC3, TSC22D3, USP46, VDAC1, WDR17, ZBTB38, ZCCHC18, ZDHHC14, ZIC5, ZNF583, ZNF609, ZNF641, ZNF76, ZSWIM5
